# GMP kinase activity

Organism: Candidozyma auris
Source: Gene Ontology annotations
Aspect: molecular function
Evidence codes: IEA electronic annotation

Catalysis of the reaction: ATP + GMP = ADP + GDP.

Genes annotated directly (1):
- CJI97_002039: enables, IEA

Identifier: GO:0004385
Parent terms: is a nucleoside monophosphate kinase activity
